circadian behavior
Arabidopsis thaliana, Gene Ontology annotations

The specific behavior of an organism that recurs with a regularity of approximately 24 hours.

Identifier: GO:0048512
Synonyms: circadian rhythm behavior
Parent terms: is a rhythmic behavior; is a circadian rhythm
Aspect: biological process
Evidence codes: IEP expression pattern

Genes annotated directly (2):
- LCL1 (LHY/CCA1-like 1): involved in, IEP PMID:38481435
- RVE8 (Homeodomain-like superfamily protein): involved in, IEP PMID:38481435
